# renal fibrosis

Organism: Xenopus tropicalis
Source: Alliance of Genome Resources disease annotations
Evidence codes: IEA electronic annotation

A kidney disease that is characterized by progressive detrimental connective tissue deposition of the kidney parenchyma leading to deterioration of renal function.

Associated genes (41):
- ace (angiotensin I converting enzyme): implicated via orthology, IEA based on Ace (Rno) | marker via orthology, IEA based on ACE (Hsa)
- adam17 (ADAM metallopeptidase domain 17): marker via orthology, IEA based on ADAM17 (Hsa)
- apcs.2 (amyloid P component, serum, gene 2): implicated via orthology, IEA based on CRP (Hsa)
- apcs.3 (amyloid P component, serum gene 1): implicated via orthology, IEA based on CRP (Hsa)
- ccl4 (C-C motif chemokine ligand 4): marker via orthology, IEA based on Ccl3 (Rno)
- clu (clusterin): implicated via orthology, IEA based on Clu (Rno)
- col3a1 (collagen, type III, alpha 1 (Ehlers-Danlos syndrome type IV, autosomal dominant)): marker via orthology, IEA based on Col3a1 (Rno)
- crp.1 (C-reactive protein, pentraxin-related, gene 1): implicated via orthology, IEA based on CRP (Hsa)
- crp.2 (C-reactive protein, pentraxin-related, gene 2): implicated via orthology, IEA based on CRP (Hsa)
- cybb (cytochrome b-245, beta polypeptide): marker via orthology, IEA based on CYBB (Hsa), Cybb (Rno)
- cygb (cytoglobin): implicated via orthology, IEA based on Cygb (Rno)
- ece1 (endothelin converting enzyme 1): marker via orthology, IEA based on Ece1 (Rno)
- ednra (endothelin receptor type A): marker via orthology, IEA based on Ednra (Rno)
- egfr (epidermal growth factor receptor): implicated via orthology, IEA based on Egfr (Dme)
- eng (endoglin): implicated via orthology, IEA based on Eng (Rno)
- epo (erythropoietin): implicated via orthology, IEA based on EPO (Hsa)
- erbb2 (erb-b2 receptor tyrosine kinase 2): implicated via orthology, IEA based on Egfr (Dme)
- erbb3 (erb-b2 receptor tyrosine kinase 3): implicated via orthology, IEA based on Egfr (Dme)
- erbb4 (erb-b2 receptor tyrosine kinase 4): implicated via orthology, IEA based on Egfr (Dme)
- gclm (glutamate-cysteine ligase, modifier subunit): marker via orthology, IEA based on Gclm (Rno)
- gfer (growth factor, augmenter of liver regeneration): implicated via orthology, IEA based on GFER (Hsa)
- gpr21 (G protein-coupled receptor 21): implicated via orthology, IEA based on DopEcR (Dme)
- gpr52 (G protein-coupled receptor 52): implicated via orthology, IEA based on DopEcR (Dme)
- ifng (interferon gamma): implicated via orthology, IEA based on Ifng (Rno)
- kras (KRAS proto-oncogene, GTPase): implicated via orthology, IEA based on Kras (Rno)
- lepr (leptin receptor): implicated via orthology, IEA based on Lepr (Rno)
- LOC100485927 (toll-like receptor 2 type-2): implicated via orthology, IEA based on Tlr2 (Rno)
- LOC100494476 (rhodopsin, GQ-coupled a): implicated via orthology, IEA based on DopEcR (Dme)
- LOC105945483 (cytochrome P450 2J6): implicated via orthology, IEA based on CYP2J2 (Hsa)
- LOC105946710 (C-C motif chemokine 4 homolog): marker via orthology, IEA based on Ccl3 (Rno)
- mapk1 (mitogen-activated protein kinase 1): implicated via orthology, IEA based on Mapk1 (Rno) | marker via orthology, IEA based on Mapk1 (Rno)
- mmp1 (matrix metallopeptidase 1): implicated via orthology, IEA based on MMP1 (Hsa)
- mmp9.2 (matrix metallopeptidase 9 gene 2): marker via orthology, IEA based on Mmp9 (Rno)
- ncf2 (neutrophil cytosolic factor 2): implicated via orthology, IEA based on Ncf2 (Rno)
- ppargc1a (PPARG coactivator 1 alpha): marker via orthology, IEA based on Ppargc1a (Rno)
- serpine1 (serpin peptidase inhibitor, clade E (nexin, plasminogen activator inhibitor type 1), member 1): implicated via orthology, IEA based on Serpine1 (Rno)
- stat6 (signal transducer and activator of transcription 6): implicated via orthology, IEA based on Stat6 (Rno)
- tgfb1 (transforming growth factor beta 1): marker via orthology, IEA based on Tgfb1 (Rno) | implicated via orthology, IEA based on Tgfb1 (Rno)
- tgfbi (transforming growth factor beta induced): marker via orthology, IEA based on Tgfbi (Rno)
- tlr2 (toll like receptor 2): implicated via orthology, IEA based on Tlr2 (Rno)
- xdh (xanthine dehydrogenase): implicated via orthology, IEA based on Xdh (Rno)

Further genes annotated to more specific terms (50):
ppp3ca, actn3, myo9a, cd2ap, agtr1, lipc, plce1, nphs2, rgs2, inf2, anxa5, actn1, agt, il1b, LOC105946938, actn2, vldlr, nr3c1, mmp2, actr3, srgap1, hbegf, plekha7, ppp3cb, agtr2,
rnls, vwf, myo1e, trpc6, apoe, apol3, LOC116412125, tnfaip2, crb2, pias1, anln, pax2, cmas, tmem63c, actn4, trim8, lpl, hspb1, pla2g7, rap1gap, LOC101731336, shh, LOC101731406, casp9, pparg

Identifier: DOID:0050855
Synonyms: kidney fibrosis
Parent terms: is a kidney disease; is a Fibrosis
Child terms with annotated genes: glomerulosclerosis (56)
